Gene set: Sarcoma, Myeloid
Species: Homo sapiens
Database: Harmonizome dataset DisGeNET Gene-Disease Associations
Link: https://www.disgenet.org/browser/0/1/0/C4721505
Set type: disease
Association: gene-disease associations curated from genetic association studies
Measurement: genetic association by data aggregation from genome-wide association and other genetic association studies

Genes (30):
- LYZ (lysozyme)
- KIT (KIT proto-oncogene, receptor tyrosine kinase)
- MLLT10 (MLLT10 histone lysine methyltransferase DOT1L cofactor)
- RARA (retinoic acid receptor alpha)
- KMT2A (lysine methyltransferase 2A)
- HLA-B (major histocompatibility complex, class I, B)
- IKZF1 (IKAROS family zinc finger 1)
- FIP1L1 (factor interacting with PAPOLA and CPSF1)
- BCR (BCR activator of RhoGEF and GTPase)
- ABL1 (ABL proto-oncogene 1, non-receptor tyrosine kinase)
- DERL1 (derlin 1)
- KRAS (KRas proto-oncogene, GTPase)
- PDGFRA (platelet derived growth factor receptor alpha)
- RUNX1 (RUNX family transcription factor 1)
- JAK2 (Janus kinase 2)
- NFE2 (nuclear factor, erythroid 2)
- PML (PML nuclear body scaffold)
- MPO (myeloperoxidase)
- CD274 (CD274 molecule)
- OGG1 (8-oxoguanine DNA glycosylase)
- FLT3 (fms related receptor tyrosine kinase 3)
- CXCR4 (C-X-C motif chemokine receptor 4)
- CD99 (CD99 molecule (Xg blood group))
- CLEC11A (C-type lectin domain containing 11A)
- MYH11 (myosin heavy chain 11)
- ADGRA3 (adhesion G protein-coupled receptor A3)
- PTPN11 (protein tyrosine phosphatase non-receptor type 11)
- SPN (sialophorin)
- CBFB (core-binding factor subunit beta)
- NPM1 (nucleophosmin 1)
